Organism: Caenorhabditis elegans
Source: Gene Ontology annotations
Aspect: molecular function
Evidence codes: IBA biological aspect of ancestor; IDA direct assay; IEA electronic annotation

Genes annotated directly (2):
- F47F2.1: enables, IEA; IBA
- kin-1: enables, IDA PMID:9299544; IEA; IBA

GO term: cAMP-dependent protein kinase activity
cAMP-dependent catalysis of the reaction: ATP + a protein = ADP + a phosphoprotein.
Identifier: GO:0004691
Synonyms: 3',5' cAMP-dependent protein kinase activity; 3',5'-cAMP-dependent protein kinase activity; adenosine 3',5'-cyclophosphate-dependent protein kinase activity; cAMP-dependent protein kinase, intrinsic catalyst activity; cyclic AMP-dependent protein kinase activity
Parent terms: is a cyclic nucleotide-dependent protein kinase activity
